Chloroplast nucleoid
Homo sapiens, Enrichr library Jensen COMPARTMENTS

Set type: proteins located in a subcellular compartment
Resource: http://compartments.jensenlab.org/

Genes (15):
- HNMT (histamine N-methyltransferase)
- UNK (unk zinc finger)
- RAD51 (RAD51 recombinase)
- HPSE (heparanase)
- EEF1A1 (eukaryotic translation elongation factor 1 alpha 1)
- DNPH1 (2'-deoxynucleoside 5'-phosphate N-hydrolase 1)
- ATP5F1E (ATP synthase F1 subunit epsilon)
- HNF1A (HNF1 homeobox A)
- NPR1 (natriuretic peptide receptor 1)
- NFYC (nuclear transcription factor Y subunit gamma)
- RPL19 (ribosomal protein L19)
- CSNK2A1 (casein kinase 2 alpha 1)
- YY1 (YY1 transcription factor)
- ADCY10 (adenylate cyclase 10)
- MT-TF (mitochondrially encoded tRNA phenylalanine)
